Organism: Homo sapiens
Source: singleCellBase
Tissue: Prostate

Markers, PMID 33032611 (1):
DPT

Cell type: Mesenchymal cells, Prostate
Papers: Identification of a distinct luminal subgroup diagnosing and stratifying early stage prostate cancer by tissue-based single-cell RNA sequencing
